Organism: Homo sapiens
Source: miEAA, GO Annotations indirect mature

microRNAs (230):
hsa-miR-4794, hsa-miR-6827-5p, hsa-miR-3074-5p, hsa-miR-7854-3p, hsa-miR-4783-3p, hsa-miR-3667-3p, hsa-miR-6134, hsa-miR-7843-5p, hsa-miR-1249-5p, hsa-miR-519e-5p, hsa-miR-6826-3p, hsa-miR-4665-5p, hsa-miR-194-3p, hsa-miR-30c-2-3p, hsa-miR-5588-3p, hsa-miR-3173-3p, hsa-miR-6763-5p, hsa-miR-7111-5p, hsa-miR-3613-3p, hsa-miR-4736, hsa-miR-7157-5p, hsa-miR-2682-5p, hsa-miR-4700-5p, hsa-miR-4436b-3p, hsa-miR-513b-5p,
hsa-miR-1273h-5p, hsa-miR-1178-5p, hsa-miR-7977, hsa-miR-3175, hsa-miR-570-5p, hsa-miR-6870-5p, hsa-miR-186-5p, hsa-miR-4739, hsa-miR-506-3p, hsa-miR-4327, hsa-miR-920, hsa-miR-4756-5p, hsa-miR-589-3p, hsa-miR-181a-5p, hsa-miR-3616-3p, hsa-miR-6735-5p, hsa-miR-4271, hsa-miR-27a-3p, hsa-miR-515-5p, hsa-miR-340-5p, hsa-miR-1321, hsa-miR-6731-5p, hsa-miR-6747-3p, hsa-miR-4294, hsa-miR-6797-5p,
hsa-miR-6893-5p, hsa-miR-4755-3p, hsa-miR-342-3p, hsa-miR-4310, hsa-miR-6847-5p, hsa-miR-6884-5p, hsa-miR-4711-5p, hsa-miR-335-5p, hsa-miR-7160-5p, hsa-miR-625-5p, hsa-let-7b-5p, hsa-miR-561-3p, hsa-miR-30e-5p, hsa-miR-1343-5p, hsa-miR-132-3p, hsa-miR-6771-5p, hsa-miR-8089, hsa-miR-4644, hsa-miR-6785-5p, hsa-miR-4735-3p, hsa-miR-1275, hsa-miR-5196-5p, hsa-miR-6130, hsa-miR-185-5p, hsa-miR-206,
hsa-miR-7108-3p, hsa-miR-30c-1-3p, hsa-miR-4654, hsa-miR-193b-3p, hsa-miR-3689a-3p, hsa-miR-4477a, hsa-miR-4510, hsa-miR-30a-5p, hsa-miR-887-5p, hsa-miR-4632-5p, hsa-miR-4762-5p, hsa-miR-30b-5p, hsa-miR-484, hsa-miR-8085, hsa-miR-4306, hsa-miR-18a-5p, hsa-miR-4725-3p, hsa-miR-4655-5p, hsa-miR-146b-5p, hsa-miR-6127, hsa-miR-4719, hsa-miR-6808-5p, hsa-miR-548ba, hsa-miR-6722-3p, hsa-miR-3929,
hsa-miR-19b-3p, hsa-miR-3910, hsa-miR-6879-5p, hsa-miR-5698, hsa-miR-4667-5p, hsa-miR-6756-3p, hsa-miR-449c-5p, hsa-miR-1292-3p, hsa-miR-6721-5p, hsa-miR-4257, hsa-miR-30b-3p, hsa-miR-6891-5p, hsa-miR-149-3p, hsa-miR-136-5p, hsa-miR-34b-5p, hsa-miR-1909-3p, hsa-miR-6783-5p, hsa-miR-6090, hsa-miR-6133, hsa-miR-613, hsa-miR-7-5p, hsa-miR-4297, hsa-miR-5591-5p, hsa-miR-6069, hsa-miR-4291,
hsa-miR-198, hsa-miR-513a-3p, hsa-miR-3157-5p, hsa-miR-6779-5p, hsa-miR-4731-5p, hsa-miR-519d-5p, hsa-miR-3679-3p, hsa-miR-30d-5p, hsa-miR-496, hsa-miR-378g, hsa-miR-4747-5p, hsa-miR-124-3p, hsa-miR-6727-3p, hsa-miR-6800-3p, hsa-miR-18b-5p, hsa-miR-1306-5p, hsa-miR-4428, hsa-miR-542-3p, hsa-miR-155-5p, hsa-miR-548av-3p, hsa-miR-6726-5p, hsa-miR-4707-3p, hsa-miR-4282, hsa-miR-4632-3p, hsa-miR-939-5p,
hsa-miR-7112-5p, hsa-miR-181d-5p, hsa-miR-4504, hsa-miR-615-3p, hsa-miR-766-5p, hsa-miR-4649-3p, hsa-miR-8485, hsa-miR-3689c, hsa-miR-4691-3p, hsa-miR-320e, hsa-miR-2115-3p, hsa-miR-193a-3p, hsa-miR-5702, hsa-miR-940, hsa-miR-3714, hsa-miR-516b-5p, hsa-miR-5011-3p, hsa-miR-6780a-5p, hsa-miR-3149, hsa-miR-874-5p, hsa-miR-3127-3p, hsa-miR-218-5p, hsa-miR-328-3p, hsa-miR-548ai, hsa-miR-1228-3p,
hsa-miR-4697-3p, hsa-miR-4300, hsa-miR-4525, hsa-miR-3977, hsa-miR-6788-5p, hsa-miR-3689b-3p, hsa-miR-664a-5p, hsa-miR-30c-5p, hsa-miR-6883-5p, hsa-miR-4722-3p, hsa-miR-548ag, hsa-miR-27b-3p, hsa-miR-5010-5p, hsa-miR-27a-5p, hsa-miR-6129, hsa-miR-6780b-5p, hsa-miR-6077, hsa-miR-5690, hsa-miR-4478, hsa-miR-10a-5p, hsa-miR-6885-3p, hsa-miR-24-3p, hsa-miR-26b-5p, hsa-miR-7974, hsa-miR-4284,
hsa-miR-6868-3p, hsa-miR-205-5p, hsa-miR-98-5p, hsa-miR-548as-3p, hsa-miR-4728-5p, hsa-miR-6825-5p, hsa-miR-5695, hsa-miR-1207-5p, hsa-miR-513c-3p, hsa-miR-485-5p, hsa-miR-4738-3p, hsa-miR-5581-5p, hsa-miR-5693, hsa-miR-665, hsa-miR-3202, hsa-miR-6876-5p, hsa-miR-1289, hsa-miR-181c-5p, hsa-miR-4309, hsa-miR-3198, hsa-miR-2114-5p, hsa-miR-4763-3p, hsa-miR-181b-5p, hsa-miR-4476, hsa-miR-1827,
hsa-miR-375-3p, hsa-miR-3150a-3p, hsa-miR-4723-5p, hsa-miR-3606-3p, hsa-miR-6746-5p

microRNA set: phosphatidylcholine acyl-chain remodeling (GO:0036151)
